Organism: Homo sapiens
Source: miEAA, miRTarBase mature

microRNAs (45):
hsa-let-7b-5p hsa-miR-1227-3p hsa-miR-124-3p hsa-miR-1247-3p hsa-miR-15b-5p hsa-miR-25-3p hsa-miR-25-5p hsa-miR-32-5p hsa-miR-34b-3p hsa-miR-3614-5p hsa-miR-363-3p hsa-miR-3665 hsa-miR-367-3p hsa-miR-3689d hsa-miR-376a-5p hsa-miR-377-5p hsa-miR-4252 hsa-miR-4266 hsa-miR-4497 hsa-miR-455-3p hsa-miR-4695-5p hsa-miR-4779 hsa-miR-4786-3p hsa-miR-4793-3p hsa-miR-484
hsa-miR-500a-3p hsa-miR-561-5p hsa-miR-5700 hsa-miR-6086 hsa-miR-6134 hsa-miR-6499-3p hsa-miR-6500-3p hsa-miR-6516-5p hsa-miR-657 hsa-miR-658 hsa-miR-671-5p hsa-miR-6807-5p hsa-miR-6830-5p hsa-miR-6851-5p hsa-miR-6880-5p hsa-miR-767-5p hsa-miR-7703 hsa-miR-7847-3p hsa-miR-92a-3p hsa-miR-92b-3p

microRNA set: PRPS1
